Organism: Homo sapiens
Source: ChEA3 tissue library, circulatory
Content: genes co-expressed with the factor in samples of this tissue

Co-expressed genes (300):
TTTY25P, AC079112.1, CDY7P, PLA1A, FGL1, TACR3, PGBD4P8, LY6L, F11, GCGR, MYCN, IHH, FOXQ1, FOXJ1, PGBD4P2, PCSK6, CRABP1, AHCYP4, LHCGR, RP11-432L12.1, HTR3A, OLFM1, CCND3P2, KRTAP29-1, RP11-548K12.12,
ART2BP, CH507-154B10.3, OR8A2P, OR8K3, OR8J1, DEFB127, ZNF734P, AC080002.1, AL591704.9, KRTAP13-3, LL22NC03-84E4.13, OR4C6, RP11-529A4.5, PRPF38AP1, AC171558.1, OR6Q1, BPIFB6, RP6-60B16.1, RP1-53C18.3, AC083760.1, MTND2P19, OR4Q2, RPL12P45, ST6GALNAC1, AC106883.1,
OR11J5P, OR51A3P, OR7A11P, PUDPP3, RP11-1118M6.2, OR5H15, IFNA16, OR11G1P, COLEC10, ARL2BPP2, YPEL5P3, OR10G3, IGLV3-4, IGHV1-45, RP11-44K6.5, RP11-810P12.6, CTD-2335O3.2, CTB-187L3.1, RP11-19J5.1, OR8G3, BMI1P1, OR51L1, OR4X2, OR2J2, RP11-272J7.6,
AC017081.2, OR5BC1P, PRDX4P1, ABCF2P2, OR51F5P, RP11-273P3.1, OR51F4P, GPR20, RP11-104C4.2, TAFA1, EIF4A2P3, KLK13, OR7E86P, RP13-238N7.2, DPPA2P3, RP11-484M3.5, MTCO3P7, MTATP6P14, ZNF736P5Y, MTND4P2, OR5M8, OR1S2, MTND4P8, KRTAP1-3, CLU,
GLOD5, KLK10, ST6GALNAC2, AC010468.3, LINC02914, DEFB106A, DEFB116, IGKV2OR2-2, IGKV2OR2-8, IGLJ5, KRTAP23-1, OR11K1P, OR2A41P, OR4A7P, OR4C3, OR4C48P, OR51C4P, OR6P1, OR7D1P, RP11-162D9.1, RP11-179G8.1, RP11-19P22.2, RP11-598D12.1, RP11-726G23.3, STARP1,
SYCN, TRAV9-1, CTD-2033D24.2, ZNF322P1, AC138647.1, ABCB1, NTF6A, AC084121.14, RARRES2P9, RNASE12, RP11-493E3.2, SRSF1P1, RP11-349A22.3, BEND4, RP11-524L6.3, OR10T2, CRYGD, RP11-56P9.4, C1QTNF6, SCARA3, ARF1P1, OR52Z1, OR11H13P, HSFY1P1, RP11-748H22.2,
OR8I2, CARTPT, RP11-486E2.1, CYP4F10P, RPL23AP97, RP11-291O7.1, SEPHS1P7, ATP4B, ASRGL1, IGLJ6, OR4C1P, GTF2IP3, SEMG2, FAM91A3P, MAGEB4, FAM187B, RP11-483E23.4, DCDC2C, PON2, OR8F1P, GCG, AP000438.4, OR2M2, RP11-810K23.10, OR5AC2,
NOTCH2P1, CTB-23I7.3, RP11-179A10.3, AC005336.5, RP4-669B10.6, RP11-382N13.4, KRTAP12-1, PIGCP2, DDX6P1, METTL8P1, RP11-371E8.2, RPS4Y2, USP17L18, CTD-2008P7.5, NHP2P2, RP11-223J15.2, ADIPOR1P1, RP11-734E19.1, ECM1P1, CTD-2230M5.3, PLEKHG7, PCMTD1P3, KCNK12, NATP, NOS2P2,
EEF1B2P4, USP17L20, PHB1P18, ATP9A, SCARB2, RPS3AP53, RP1-164L12.1, TDGP1, TLE1P1, H2AP, OR2M7, RP11-345J13.1, TRIM51BP, OR4C10P, RP11-662I13.1, CERS4, SDHCP4, MTND3P21, CU104787.1, FAM8A5P, CTD-2576F9.1, RP11-831H9.11, RP11-107P7.6, UBTFL8, HABP2,
KRTAP10-10, RP11-684B2.5, NAP1L1P3, LGALS9DP, MTATP6P18, PARP1P1, ABCC1, BCAP31P2, DUX4L52, DIO3, CEACAM18, RPL36AP15, ANKS1A, ORM1, OR4C7P, OR4E1, RPSAP35, OR6C68, RP11-5O23.1, CASR, SNX5P1, RP11-33A14.3, WIZP1, APLP2, PTCH1,
RP11-48L13.1, IL31RA, RP11-646D13.1, POTEG, RP11-641A6.5, TMEM100, TMIGD1, VN1R78P, ZP4, RP11-752G15.4, CTD-2545G14.7, TSPAN12, SLC7A3, NF1P8, VN1R10P, RPS16P9, FOXF2, GOLGA8DP, TMEM120A, TNFSF10, CACHD1, OR8K4P, RP11-24M17.5, RP11-402G3.6, RP11-1109M24.12,
OR6K2, COX6B1P4, PUDPP2, AC018738.2, FAM8A3P, F2R, RP11-64K7.1, SNRPGP2, HSPD1P15, USP24P1, CTNNA1P1, ORM2, RP11-46D6.5, CALM2P4, RPL22P19, HMGN2P31, GS1-44D20.1, NUP210P1, FRY, RALGPS2, LDC1P, LAPTM4BP2, CTD-2021A8.2, RPL35AP, AC007365.4

Transcription factor: ZNF705B (zinc finger protein 705B)
